Organism: Homo sapiens
Source: GenCC gene-disease validity submissions

Genes (1):
- SH2B1 (SH2B adaptor protein 1): moderate (autosomal dominant, Genomics England PanelApp); supportive (autosomal dominant, Orphanet) PMID:23160192; limited (autosomal recessive, LiferaOmics) PMID:23160192 PMID:24971614

Disease: severe early-onset obesity-insulin resistance syndrome due to SH2B1 deficiency
Identifier: MONDO:0017994
